Organism: Canis lupus familiaris
Source: Gene Ontology annotations
Aspect: biological process
Evidence codes: IBA biological aspect of ancestor; IEA electronic annotation; ISS sequence or structural similarity

Genes annotated directly (2):
- HPRT1 (hypoxanthine phosphoribosyltransferase 1): involved in, ISS
- PPAT (phosphoribosyl pyrophosphate amidotransferase): involved in, IBA

Genes annotated directly: involved in, IEA (12):
MTHFD1, SLC4A7, ADSS1, PRPSAP2, GMPS, ADSS2, ATIC, LOC477518, IMPDH2, PAICS, IMPDH1, A0A8I3NB76

Genes annotated directly: involved in, IBA; IEA (7):
- A0A8I3NS85
- GART (phosphoribosylglycinamide formyltransferase, phosphoribosylglycinamide synthetase, phosphoribosylaminoimidazole synthetase)
- PFAS (phosphoribosylformylglycinamidine synthase)
- PRPS1 (phosphoribosyl pyrophosphate synthetase 1)
- PRPS1L1 (phosphoribosyl pyrophosphate synthetase 1 like 1)
- PRPS2 (phosphoribosyl pyrophosphate synthetase 2)
- PRPSAP1 (phosphoribosyl pyrophosphate synthetase associated protein 1)

Further genes annotated to more specific terms (146):
- MIMS2 (mitochondrial inner membrane scaffold 2)
- LOC100855425 (ATP synthase subunit g, mitochondrial-like)
- A0A8I3PYV1
- LOC119872230 (ATP synthase F(0) complex subunit B1, mitochondrial)
- LOC610725 (ATP synthase F(0) complex subunit C1, mitochondrial-like)
- A0A8I3NQ83
- A0A8I3N496
- A0A8I3N318
- GUCY2D (guanylate cyclase 2D, retinal)
- LOC102157398 (GTP:AMP phosphotransferase AK3, mitochondrial-like)
- GUCY2F (guanylate cyclase 2F, retinal)
- GUK1 (guanylate kinase 1)
- SLC25A51 (solute carrier family 25 member 51)
- LOC482600 (ATP synthase subunit d, mitochondrial-like)
- NMNAT2 (nicotinamide nucleotide adenylyltransferase 2)
- IDO1 (indoleamine 2,3-dioxygenase 1)
- A0A8I3PX73
- NADK (NAD kinase)
- NME6 (NME/NM23 nucleoside diphosphate kinase 6)
- AMPD2 (adenosine monophosphate deaminase 2)
- A0A8I3SBB6
- A0A8I3RZC5
- A0A8I3RUV0
- A0A8I3PI79
- ADCY10 (adenylate cyclase 10)
- ATP5MG (ATP synthase membrane subunit g)
- NPR2 (natriuretic peptide receptor 2)
- KYNU (kynureninase)
- AK1 (adenylate kinase 1)
- A0A8I3NBQ2
- ASPDH (aspartate dehydrogenase domain containing)
- ATP5F1A (ATP synthase F1 subunit alpha)
- A0A8I3NAZ1
- APRT (adenine phosphoribosyltransferase)
- AK2 (adenylate kinase 2)
- KMO (kynurenine 3-monooxygenase)
- LOC102151342 (ATP synthase subunit d, mitochondrial-like)
- ADA (adenosine deaminase)
- A0A8I3NZZ6
- ADCY4 (adenylate cyclase 4)
- A0A8I3P7K9
- ADCY9 (adenylate cyclase 9)
- ADCY7 (adenylate cyclase 7)
- NME1 (non-metastatic cells 1, protein (NM23A) expressed in)
- GUCY1B1 (guanylate cyclase 1 soluble subunit beta 1)
- NADSYN1 (NAD synthetase 1)
- ADCY6 (adenylate cyclase 6)
- ATP6 (ATP synthase F0 subunit 6)
- ADCY8 (adenylate cyclase 8)
- LOC608048 (ATP synthase subunit f, mitochondrial-like)
- GUCY1A1 (guanylate cyclase 1 soluble subunit alpha 1)
- NPPB (natriuretic peptide B)
- A0A8I3PC93
- A0A8I3RZX0
- A0A8I3QA49
- A0A8I3PSY6
- LOC102151856 (ATP synthase subunit f, mitochondrial)
- ATP5PO (ATP synthase peripheral stalk subunit OSCP)
- ATP5MC3 (ATP synthase membrane subunit c locus 3)
- LOC102154486 (ATP synthase subunit g, mitochondrial-like)
- A0A8I3NY31
- A0A8I3NUP2
- LOC102151128 (nucleoside diphosphate kinase, mitochondrial-like)
- NMNAT1 (nicotinamide nucleotide adenylyltransferase 1)
- A0A8I3S4V2
- LOC102155863 (nucleoside diphosphate kinase A-like)
- STOML2 (stomatin like 2)
- A0A8I3Q3T4
- AFMID (arylformamidase)
- LOC102156885 (ATP synthase subunit g, mitochondrial-like)
- A0A8I3Q3L5
- ATP5MC1 (ATP synthase membrane subunit c locus 1)
- A0A8I3NGE7
- ADCY1 (adenylate cyclase 1)
- NAMPT (nicotinamide phosphoribosyltransferase)
- LOC483943 (nucleoside diphosphate kinase A-like)
- GUCY2C (guanylate cyclase 2C)
- ATP5MC2 (ATP synthase membrane subunit c locus 2)
- A0A8I3P3A2
- A0A8I3N5P6
- A0A8I3Q3V2
- PNP (purine nucleoside phosphorylase)
- A0A8I3N0R2
- ATP5F1C (ATP synthase F1 subunit gamma)
- NPPC (natriuretic peptide C)
- DCK (deoxycytidine kinase)
- ATP5F1E (ATP synthase F1 subunit epsilon)
- NME9 (NME/NM23 family member 9)
- NMNAT3 (nicotinamide nucleotide adenylyltransferase 3)
- ADSL (adenylosuccinate lyase)
- AK3 (adenylate kinase 3)
- AMPD1 (adenosine monophosphate deaminase 1)
- A0A8I3P5G0
- A0A8I3MA15
- AK4 (adenylate kinase 4)
- NME5 (NME/NM23 family member 5)
- A0A8I3S1H3
- NAPRT (nicotinate phosphoribosyltransferase)
- A0A8I3PUD1
- NPR1 (natriuretic peptide receptor 1)
- LOC119866701 (ATP synthase subunit g, mitochondrial-like)
- PRTFDC1 (phosphoribosyl transferase domain containing 1)
- A0A8I3NMI0
- ATP5F1D (ATP synthase F1 subunit delta)
- NME7 (NME/NM23 family member 7)
- A0A8I3NYX1
- LOC119867101 (ATP synthase subunit alpha, mitochondrial-like)
- ADCY2 (adenylate cyclase 2)
- HAAO (3-hydroxyanthranilate 3,4-dioxygenase)
- A0A8I3RXW2
- NME2 (non-metastatic cells 2, protein (NM23B) expressed in)
- PAPSS2 (3'-phosphoadenosine 5'-phosphosulfate synthase 2)
- TK2 (thymidine kinase 2)
- COX11 (cytochrome c oxidase copper chaperone COX11)
- NME4 (NME/NM23 nucleoside diphosphate kinase 4)
- GUCY1A2 (guanylate cyclase 1 soluble subunit alpha 2)
- A0A8I3PM93
- ADCY5 (adenylate cyclase 5)
- A0A8I3RYY3
- PAPSS1 (3'-phosphoadenosine 5'-phosphosulfate synthase 1)
- A0A8I3NTN5
- A0A8I3MB71
- NUDT2 (nudix hydrolase 2)
- E2RHH8
- LOC100683222 (ATP synthase subunit e, mitochondrial-like)
- TGFB1 (transforming growth factor beta 1)
- ATP5ME (ATP synthase membrane subunit e)
- A0A8I3RTP7
- ADK (adenosine kinase)
- QPRT (quinolinate phosphoribosyltransferase)
- A0A8I3PFP3
- LOC102156116 (nucleoside diphosphate kinase A-like)
- ATP8 (ATP synthase F0 subunit 8)
- NPPA (natriuretic peptide A)
- A0A8I3P9E7
- LOC100685007 (ATP synthase F(0) complex subunit C3, mitochondrial-like)
- ATP5F1B (ATP synthase F1 subunit beta)
- ADCY3 (adenylate cyclase 3)
- A0A8I3P208
- IDO2 (indoleamine 2,3-dioxygenase 2)
- ATP5PF (ATP synthase peripheral stalk subunit F6)
- DGUOK (deoxyguanosine kinase)
- A0A8I3MKT0
- AMPD3 (adenosine monophosphate deaminase 3)
- A0A8I3PXG0
- LOC102154372 (ATP synthase F(0) complex subunit C2, mitochondrial-like)

GO term: purine nucleotide biosynthetic process
The chemical reactions and pathways resulting in the formation of a purine nucleotide, a compound consisting of nucleoside (a purine base linked to a deoxyribose or ribose sugar) esterified with a phosphate group at either the 3' or 5'-hydroxyl group of the sugar.
Identifier: GO:0006164
Synonyms: purine nucleotide anabolism; purine nucleotide biosynthesis; purine nucleotide formation; purine nucleotide synthesis
Parent terms: is a purine nucleotide metabolic process; is a nucleotide biosynthetic process; is a purine-containing compound biosynthetic process
Child terms with annotated genes: NADP+ biosynthetic process (1); purine ribonucleotide biosynthetic process (138); purine deoxyribonucleotide biosynthetic process (4); NAD+ biosynthetic process (16); purine nucleotide salvage (18)
